# Dppp

Organism: Caenorhabditis elegans
Source: Alliance of Genome Resources curated wild-type expression

embryonic cell

Genes expressed here (3):
- fkh-2 (Forkhead box protein fkh-2): (Nematoda Life Stage, in situ reporter) PMID:11044397
- pal-1 (Homeobox protein pal-1): (Nematoda Life Stage, immunohistochemistry) PMID:11133155
- pes-1 (Forkhead box protein pes-1): (Nematoda Life Stage, in situ reporter) PMID:8162851

Identifier: WBbt:0006258
Parent terms: is a embryonic cell
